Organism: Canis lupus familiaris
Source: Gene Ontology annotations
Aspect: biological process
Evidence codes: IEA electronic annotation

Genes annotated directly: involved in, IEA (286):
CEBPE, CREB1, A0A8I3P8X6, CBFA2T2, ERG, SRF, AR, MEF2A, NR1D2, RBM15B, ARID3B, ELF4, POLR3B, GTF2E1, MTA2, TAF4, POU3F4, POU3F2, POU6F2, LOC485121, PPARA, TEAD4, RFX5, RCOR3, GPBP1,
NR5A2, ETV3, A0A8I3NZU7, NR6A1, RFX6, FEV, LOC481709, ARID1A, PAX2, POU6F1, POLR2E, CAMTA2, RORA, HES6, NR2F1, LOC607692, NR2F6, NCOR1, INO80, A0A8I3S6K2, ELK3, IRF5, POU2F2, THRA, MYB,
KDM4B, POLR2G, POU4F2, LOC609817, NFAT5, POU2F1, TERF2, RXRB, PAX6, HOXD3, ETS2, POU4F1, HES1, SMAD4, PGR, ZNF541, GTF2I, HES4, MSL3, DMTF1, IRF3, ARID1B, CDC5L, NR2F2, KDM5C,
IRF6, HIRA, GCM2, ARID4B, LOC119872826, MEF2C, A0A8I3S2G7, THRB, NR1D1, NFYA, NKX2-8, ETV7, TCEANC2, PAX9, ZFPM2, SPIB, RELA, GTF2H1, POLR3C, POU2F3, A0A8I3PZI7, HOXD9, RCOR1, ESR1, POLR1B,
POLRMT, HES7, JARID2, IRF4, NR3C2, NR3C1, POLR2B, PAX1, HNF4A, NFIC, NFIX, POLR1H, OPRL1, GPBP1L1, LIN9, GTF2E2, PAX3, SNAPC4, SPDEF, NR4A3, MEF2B, SIM1, HOXA9, EP300, LOC607038,
POU2AF3, ELK4, ESRRB, POU2AF2, TAF4B, MTA1, HES2, RFX2, GTF2IRD1, XAB2, HELT, MORF4L2, PROX1, RORC, HOXB9, POLR2C, NR4A2, TCEA3, CAMTA1, MIER2, ELF1, NR2C2, POLR2I, ZZZ3, IRF1,
POLR2J, A0A8I3MSU0, E2F1, BHLHE40, NR2E1, EDF1, RXRG, ETV3L, POLR3E, POLR2H, ETV2, A0A8I3S5F4, POU5F1, ATF1, PROX2, ELK1, ESRRA, NCOR2, NR1I3, NR1H2, RFX7, MICALL1, ELF3, TERF1, MYSM1,
COL4A2, HEY2, ELF2, PHF3, ELF5, ETV4, ETV1, TRERF1, DNAJC2, PAX5, SGF29, CEBPG, MYBL1, NR1H3, NFIB, ESR2, IRF2, SPI1, EHF, NFKBIZ, NR2E3, RFX8, SPOCD1, ARID4A, RUNX3,
ZFPM1, MTF1, BHLHE41, RUNX1, RARB, POLR1C, LOC478089, ZBTB7A, RBM15, MORF4L1, SPIC, A0A8I3PXD3, ERFL, RUNX1T1, RFX1, FUBP3, SCAI, RXRA, POU2AF1, POU3F1, CCNH, KDM4C, ESRRG, CREBBP, RARA,
CEBPB, NR1I2, DIDO1, POLR2A, POU3F3, HEYL, A0A8I3P1G5, ERF, NFIA, ETV5, MYBL2, NR2C1, MEF2D, POLR3H, NR1H4, POLR2L, MIER3, KDM5A, FLI1, TCEA1, POLR1A, ARID5B, ARID2, RERE, TADA2A,
RORB, RARG, KDM4A, POU4F3, PAX4, RCOR2, ETV6, ETS1, IRF8, MIER1, TCEANC, RUNX2, HINFP, POLR3K, CBFA2T3, A0A8I3Q7Q0, GCM1, ARID3A, PAX7, RFX3, KDM5B, PPARG, ARID3C, POLR3A, GABPA,
POLR1E, POLR1F, SIM2, HES5, NR5A1, SPEN, MIDEAS, A0A8I3Q0G1, MLF1, HNF4G, VDR

Further genes annotated to more specific terms (225):
A0A8I3MZ12, A0A8I3N2M5, A0A8I3N2N4, A0A8I3N4M9, A0A8I3N710, A0A8I3NBW8, A0A8I3NJH8, A0A8I3NL68, A0A8I3NVB7, A0A8I3P2I6, A0A8I3PB68, A0A8I3PE00, A0A8I3PF49, A0A8I3PFZ0, A0A8I3PK34, A0A8I3PNV4, A0A8I3PNX4, A0A8I3PPJ5, A0A8I3PPQ0, A0A8I3PV02, A0A8I3PWM5, A0A8I3QAI9, A0A8I3RRI1, A0A8I3RYZ5, A0A8I3RZF2,
A0A8I3S587, A0A8I3S594, A0A8I3S9Z7, AFF1, AFF4, AICDA, APOBEC2, ARRB2, ASF1A, ATAD2, ATAD2B, ATF2, ATF4, BDP1, BRD2, BRF1, BRF2, BTBD18, C5AR1, CAVIN1, CCDC124, CCNK, CDC73, CDK12, CDK7,
CDK9, CRCP, CTCFL, CTR9, DDX17, DDX21, DDX5, DPY30, DR1, DRAP1, EAF1, EAF2, EDN1, EGR1, ELL, ELL2, ELL3, ELOB, ELOF1, ENY2, EPOP, ERCC2, ERCC3, EREG, FOXE3,
FOXO3, GLYR1, GTF2A1, GTF2A1L, GTF2A2, GTF2B, GTF2F1, GTF2F2, GTF2H3, GTF2H4, GTF2H5, GTF3C1, GTF3C2, GTF3C3, GTF3C4, GTF3C5, GTF3C6, HLTF, ICE1, ICE2, INTS1, INTS11, INTS12, INTS13, INTS14,
INTS15, INTS2, INTS3, INTS5, INTS7, INTS8, INTS9, IWS1, KAT7, KAT8, KMT2A, LDB1, LEO1, LHX1, LOC100688271, LOC102152097, MACROH2A1, MARS1, MAZ, MED1, MED18, MED8, MEN1, MNAT1, MRPL12,
MTERF1, MTERF2, MTERF3, MYOCD, MYZAP, NCBP1, NCOA1, NCOA6, NELFA, NELFCD, OGG1, PADI2, PAF1, PBRM1, PCF11, PCID2, PHF2, POLR1G, POLR2D, POLR3D, POLR3F, POLR3G, POLR3GL, PPP1CA, PPP1R10,
PPP2CA, PRDM4, PRMT5, PRRX1, RAD54L2, RBBP5, RBM14, RPAP1, RPAP2, RPL11, RPRD1A, RPRD1B, RRN3, RTF1, SART3, SCAF8, SETD2, SETX, SLC25A33, SMARCB1, SMARCD1, SMN, SNAPC1, SNAPC2, SNAPC5,
SPHK2, SPIN1, SPTY2D1, SSRP1, SUPT16H, SUPT3H, SUPT4H1, SUPT5H, SUPT6H, TAF1, TAF10, TAF11, TAF12, TAF1A, TAF1B, TAF1C, TAF2, TAF3, TAF5, TAF5L, TAF6, TAF6L, TAF7, TAF7L, TAF8,
TAF9, TAF9B, TBP, TBPL1, TBPL2, TCOF1, TEFM, TET1, TET2, TFAM, TFB1M, TFB2M, TFCP2, TRMT112, TTF1, TTF2, TWNK, USP15, USPL1, VPS72, WBP2, WDR82, XRN2, ZNF768, ZNHIT1

GO term: DNA-templated transcription
The synthesis of an RNA transcript from a DNA template.
Identifier: GO:0006351
Synonyms: DNA-dependent transcription; transcription, DNA-dependent; transcription, DNA-templated
Parent terms: is a RNA biosynthetic process; part of gene expression
Child terms with annotated genes: promoter clearance during DNA-templated transcription (5); DNA-templated transcription initiation (141); DNA-templated transcription termination (29); DNA-templated transcription elongation (57); transcription by RNA polymerase I (20); transcription by RNA polymerase II (207); transcription by RNA polymerase III (32); mitochondrial transcription (12); mRNA transcription (25); snRNA transcription (15); rRNA transcription (10); tRNA transcription (5); miRNA transcription (1); piRNA transcription (1)
